Organism: Homo sapiens
Source: DisGeNET, curated associations
Class: Disease or Syndrome

Associated genes (12):
- AIF1 (allograft inflammatory factor 1): score 0.30; CTD; 1 papers
- CALCA (calcitonin related polypeptide alpha): score 0.30; CTD; 1 papers
- FOS (Fos proto-oncogene, AP-1 transcription factor subunit): score 0.30; CTD; 1 papers
- GFAP (glial fibrillary acidic protein): score 0.30; CTD; 1 papers
- GRIN1 (glutamate ionotropic receptor NMDA type subunit 1): score 0.30; CTD; 1 papers
- IL1B (interleukin 1 beta): score 0.30; CTD; 1 papers
- PRKCG (protein kinase C gamma): score 0.30; CTD; 1 papers
- MAPK1 (mitogen-activated protein kinase 1): score 0.30; CTD; 1 papers
- MAPK3 (mitogen-activated protein kinase 3): score 0.30; CTD; 1 papers
- MAPK8 (mitogen-activated protein kinase 8): score 0.30; CTD; 1 papers
- MAPK9 (mitogen-activated protein kinase 9): score 0.30; CTD; 1 papers
- TNF (tumor necrosis factor): score 0.30; CTD; 1 papers

Disease: Secondary Trigeminal Neuralgia
UMLS: C0393787
